# sympathetic neuron axon guidance

Organism: Gallus gallus
Source: Gene Ontology annotations
Aspect: biological process
Evidence codes: IEA electronic annotation

The chemotaxis process that directs the migration of a sympathetic neuron axon growth cone to a specific target site in response to a combination of attractive and repulsive cues.

Genes annotated directly (2):
- ECE1 (endothelin converting enzyme 1): involved in, IEA
- PLXNA4 (plexin A4): involved in, IEA

Identifier: GO:0097492
Synonyms: sympathetic neuron axon pathfinding
Parent terms: is a axon guidance
